Organism: Homo sapiens
Source: Harmonizome dataset GO Cellular Component Annotations 2023
Set type: cellular component
Association: gene-cellular component associations from curated gene annotations
Measurement: association by literature curation

Genes (59):
- RAPGEF3 (Rap guanine nucleotide exchange factor 3)
- PROM2 (prominin 2)
- PODXL (podocalyxin like)
- USH1C (USH1 protein network component harmonin)
- CLIC4 (CLIC family member 4)
- TBC1D10A (TBC1 domain family member 10A)
- GRXCR2 (glutaredoxin and cysteine rich domain containing 2)
- MYO1H (myosin IH)
- TGFB1 (transforming growth factor beta 1)
- ITGAV (integrin subunit alpha V)
- SYTL1 (synaptotagmin like 1)
- MYO1F (myosin IF)
- CDHR2 (cadherin related family member 2)
- ENPP7 (ectonucleotide pyrophosphatase/phosphodiesterase 7)
- ICAM2 (intercellular adhesion molecule 2)
- VIL1 (villin 1)
- MYO7A (myosin VIIA)
- SPEF1 (sperm flagellar and cilia associated 1)
- AOC3 (amine oxidase copper containing 3)
- CUBN (cubilin)
- MSN (moesin)
- MYO1A (myosin IA)
- TEK (TEK receptor tyrosine kinase)
- PDGFA (platelet derived growth factor subunit A)
- ATP6V1B1 (ATPase H+ transporting V1 subunit B1)
- NHERF1 (NHERF family PDZ scaffold protein 1)
- RDX (radixin)
- STARD10 (StAR related lipid transfer domain containing 10)
- MYO1D (myosin ID)
- SLC7A8 (solute carrier family 7 member 8)
- ABCD1 (ATP binding cassette subfamily D member 1)
- FSCN1 (fascin actin-bundling protein 1)
- JAM3 (junctional adhesion molecule 3)
- MYO1G (myosin IG)
- LRRK2 (leucine rich repeat kinase 2)
- ANKS4B (ankyrin repeat and sterile alpha motif domain containing 4B)
- ANGPT1 (angiopoietin 1)
- CD44 (CD44 molecule (IN blood group))
- CBLIF (cobalamin binding intrinsic factor)
- EZR (ezrin)
- SLC38A4 (solute carrier family 38 member 4)
- SLC6A6 (solute carrier family 6 member 6)
- CLRN1 (clarin 1)
- MYO1B (myosin IB)
- ITGB3 (integrin subunit beta 3)
- PROM1 (prominin 1)
- WWOX (WW domain containing oxidoreductase)
- HYAL2 (hyaluronidase 2)
- SPN (sialophorin)
- SLC27A4 (solute carrier family 27 member 4)
- CDHR5 (cadherin related family member 5)
- SLC7A5 (solute carrier family 7 member 5)
- MYO7B (myosin VIIB)
- FSCN3 (fascin actin-bundling protein 3)
- PDPN (podoplanin)
- MYO1C (myosin IC)
- VCAM1 (vascular cell adhesion molecule 1)
- MYO1E (myosin IE)
- ESPN (espin)

Gene set: microvillus
Thin cylindrical membrane-covered projections on the surface of an animal cell containing a core bundle of actin filaments. Present in especially large numbers on the absorptive surface of intestinal cells. (Gene Ontology, GO_0005902)
Link: http://amigo.geneontology.org/amigo/term/GO:0005902
